OR6K3 (Homo sapiens): relations recorded in curated interaction databases

OR6K3 interacts with ARNT (BioGRID) [PMID 24981860]; CUL2 (BioGRID) [PMID 24981860]; EPAS1 (IntAct/BioGRID) [PMID 24981860]; VHL (BioGRID) [PMID 24981860].